Organism: Mus musculus
Source: MSigDB 2026.2.Mm, Mammalian Phenotype Ontology

Members (515):
1700030J22Rik, 3425401B19Rik, Abcb11, Acadvl, Ace, Ace2, Acy1, Adcy10, Adcy9, Adipoq, Adora2a, Adora2b, Adprm, Adra1a, Adra1b, Adra2a, Adrb2, Afap1l2, Agpat1, Agtr1a, Agtr2, Ak4, Akap10, Aldh2, Alpl,
Anapc7, Ank2, Ankrd49, Ap4e1, Arid1a, Arl5a, Arl6, Arrb1, Arrdc2, Arsj, Arv1, Asap1, Asph, Asphd1, Atn1, Atp1a1, Atp2b3, Atp6v1d, Atp8b1, Avpi1, Avpr1a, Bach1, Bag5, Bbox1, Bbs1,
Bicdl1, Bmal1, Bmp10, Bmp6, Braf, Brd3, Brinp2, Btnl4, Cacna1b, Cacna1c, Cacna1d, Cacna1g, Cacna2d2, Calca, Calhm6, Calm1, Calm2, Camk2d, Camk2n1, Cand1, Cap2, Casq2, Cav1, Ccdc28a, Ccr6,
Cd47, Cdh5, Cdk13, Cela2a, Cep78, Chd2, Chd4, Chfr, Chmp2b, Chrm2, Chrm4, Chst5, Clcn2, Clock, Cmya5, Cog7, Cotl1, Cox6b1, Cox7a2l, Cpa5, Cpeb2, Cpxm2, Csnk2a1, Ctif, Ctnna3,
Ctsa, Ctsl, Cxadr, Cyp19a1, Cyp27a1, D830005E20Rik, Dcps, Ddah1, Ddc, Decr2, Dennd1a, Dennd5b, Des, Dgkb, Dhrs4, Dhx9, Dkk1, Dll1, Dmd, Dmp1, Dnajc13, Dnajc21, Dpp8, Drc7, Drd2,
Dsg2, Dsp, Ecsit, Efcab14, Efhb, Efna1, Egfl7, Egfr, Egln3, Ehhadh, Eif3k, Eif4b, Elmod1, Elp1, Eng, Enpp1, Enpp2, Entpd1, Epas1, Epg5, Epha3, Erbb2, Etv2, F2r, Fam161a,
Fam53b, Fcgr3, Ffar3, Fhod1, Fhod3, Fitm2, Fkbp1b, Fkbp4, Fnip1, Foxj3, Foxo1, Foxp1, Fsd2, Gabra2, Gabre, Gad2, Galc, Galk2, Gatm, Gbe1, Gbp2, Gch1, Gcsh, Gja1, Gja5,
Gla, Gnai2, Gnb2, Golga4, Golt1b, Got1, Gpc2, Gper1, Grem2, Gtpbp10, Hadhb, Has2, Hcn1, Hcn2, Hcn4, Hcrt, Hdac1, Hdac2, Hells, Hey2, Hgf, Hif1an, Hipk3, Hira, Hnrnpa1,
Hrc, Hsf5, Hsp90ab1, Hspg2, Ido1, Idua, Ier3, Ift81, Ighmbp2, Ikzf1, Il18r1, Il33, Impact, Inpp5d, Insig2, Iqgap3, Irag1, Irgq, Ist1, Itgb3, Itpa, Izumo2, Jkamp, Jph2, Jup,
Kat7, Kcna1, Kcna7, Kcne3, Kcne5, Kcnh2, Kcnip2, Kcnj3, Kcnj5, Kel, Kif6, Kin, Kl, Klhl29, Klhl40, Klk10, Lama4, Lamp2, Lamtor3, Lcorl, Lep, Lepr, Leprotl1, Lilrb4b, Lmna,
Lmod2, Lmod3, Lmtk2, Lrig3, Lrrc56, Lsm1, Ly6g6f, Lyzl1, Maged1, Map7, Masp1, Mc2r, Mchr1, Mecp2, Mecr, Med24, Mef2a, Mettl6, Mgp, Mical1, Mindy2, Mir1a-1, Mir1a-2, Mmaa, Mmab,
Mmp13, Mmp2, Mpv17, Mrgprd, Mtg1, Mthfd2, Mto1, Mybpc3, Myh10, Myh6, Myl7, Myo6, Mypn, Nadsyn1, Nav1, Ncor1, Ndrg1, Ndufa6, Ndufa7, Ndufa8, Ndufs4, Nebl, Nedd4l, Nfe2l2, Nfic,
Nhlh1, Nkx2-5, Nos1, Nos1ap, Nos3, Npas2, Nppa, Npy1r, Npy2r, Nrg1, Ntf3, Nucb2, Nup155, Nutf2, Obp2b, Obscn, Ogn, Oplah, Orai1, P2ry14, P3h1, P4ha3, Pak2, Paox, Parp2,
Pcm1, Pcyox1l, Pdc, Pdcd6ip, Pdcd7, Pdgfc, Pepd, Pex1, Pglyrp3, Pigo, Pik3cb, Pinx1, Pitx2, Pitx3, Pla2g5, Platr4, Pln, Pnpla2, Poc5, Poli, Popdc1, Popdc2, Pou2af3, Ppargc1a, Ppargc1b,
Ppp1r13l, Ppp2r2b, Prdm8, Prkab1, Prkag2, Prkar1a, Prss55, Psors1c2, Psph, Ptger1, Ptgs1, Ptk2, Ptpn11, Ptpn18, Pts, Pygm, Pzp, Rab3gap2, Rab4a, Rangrf, Rapgef4, Rbm20, Rcn2, Ren1, Rest,
Rfc5, Rgs5, Rgs6, Rnd2, Rnf166, Rnf34, Rock1, Rpsa, Rptor, Rrad, Rxfp2, Rxra, Ryr2, Scarb1, Scarb2, Scn10a, Scn1a, Scn3b, Scn5a, Scoc, Secisbp2l, Selenot, Senp2, Sfswap, Sh3pxd2b,
Shox2, Sirt1, Six1, Slc15a1, Slc22a15, Slc29a1, Slc29a3, Slc30a5, Slc44a1, Slc47a1, Slc4a1, Slc4a7, Slc6a2, Slc6a6, Slc8a1, Slfn1, Smad7, Smarcc2, Smn1, Smo, Smpdl3a, Snx29, Sorbs2, Sox4, Sp4,
Spa17, Spag17, Spag7, Spg11, Spock1, Spp1, Sppl3, Spty2d1, Srsf11, Srsf5, Stk36, Stk39, Sulf1, Sun1, Sval1, Syn3, Syne1, Synm, Synrg, Tat, Tbcc, Tbx3, Tbx5, Tead1, Tecrl,
Tex2, Tex21, Tfap4, Tg, Tgfb1, Tgm2, Th, Thbs1, Thra, Thrb, Tlr13, Tmed2, Tmem203, Tmem60, Tmem62, Tmod1, Tmtc3, Tnf, Tnfrsf17, Tnip1, Tnnc1, Tnni3k, Tnnt2, Topors, Tor1a,
Tox, Tph1, Tph2, Tpm1, Tpp1, Trh, Trim23, Trim55, Trip13, Trmt2a, Try10, Ttn, Ubap2l, Ube3c, Ubl7, Ubr7, Ucp1, Uhrf2, Unc45a, Usp38, Vav2, Vav3, Vax1, Vegfa, Vnn3,
Wars1, Wasl, Wbp1l, Wdfy1, Wdr6, Wsb2, Ywhaz, Zbed6, Zdhhc16, Zdhhc22, Zfp280d, Zfp541, Zfp593, Zfpm2, Zscan10

Gene set: MP_ABNORMAL_HEARTBEAT
anomaly in the appearance of regularly spaced contractions of the heart due to defects in the frequency, rate, pattern or extent of heart contraction
Exact source: MP:0004085
